osteogenesis imperfecta type 15
Homo sapiens, GenCC gene-disease validity submissions

Identifier: MONDO:0014086

Genes (1):
- WNT1 (Wnt family member 1): strong (autosomal recessive, Labcorp Genetics (formerly Invitae)) PMID:2202907 PMID:23434763; definitive (autosomal recessive, G2P) PMID:23499309; strong (autosomal recessive, PanelApp Australia) PMID:23499309 PMID:23499310
